Organism: Pseudomonas aeruginosa PAO1
Source: Gene Ontology annotations
Aspect: biological process
Evidence codes: IEA electronic annotation

Genes annotated directly (2):
- sodB: involved in, IEA
- sodA: involved in, IEA

Further genes annotated to more specific terms (2):
- trxB1 (thioredoxin reductase)
- trxB2 (thioredoxin reductase)

GO term: superoxide metabolic process
The chemical reactions and pathways involving superoxide, the superoxide anion O2- (superoxide free radical), or any compound containing this species.
Identifier: GO:0006801
Synonyms: oxygen free radical metabolic process; oxygen free radical metabolism; superoxide free radical metabolic process; superoxide free radical metabolism; superoxide metabolism
Parent terms: is a reactive oxygen species metabolic process
Child terms with annotated genes: removal of superoxide radicals (4)
